Organism: Mus musculus
Source: miEAA, miRTarBase mature

microRNAs (6):
- mmu-miR-125b-5p
- mmu-miR-125a-5p
- mmu-miR-670-5p
- mmu-miR-26a-5p
- mmu-miR-351-5p
- mmu-miR-188-5p

microRNA set: Mgat4a
